Organism: Canis lupus familiaris
Source: Gene Ontology annotations
Aspect: biological process
Evidence codes: IEA electronic annotation

Genes annotated directly: involved in, IEA (8):
ITGA5, TNIP2, CD40, TRAF3IP2, CD40LG, RNF31, TRAF2, TRAF5

GO term: CD40 signaling pathway
The series of molecular signals initiated by the binding of the cell surface receptor CD40 to one of its physiological ligands, and ending with the regulation of a downstream cellular process, e.g. transcription.
Identifier: GO:0023035
Synonyms: CD40 signalling pathway
Parent terms: is a cell surface receptor signaling pathway
